# Etorphine

Organism: Homo sapiens
Source: DSigDB
Evidence: Therapeutic Target Database

Agonist (4):
- OPRD1 (opioid receptor delta 1)
- OPRL1 (opioid related nociceptin receptor 1)
- OPRM1 (opioid receptor mu 1)
- OPRK1 (opioid receptor kappa 1)

Inhibitor (1):
POMC
